Organism: Homo sapiens
Source: Gene Ontology annotations
Aspect: biological process
Evidence codes: IDA direct assay; IEA electronic annotation; ISS sequence or structural similarity

Genes annotated directly (2):
- TNFRSF21 (TNF receptor superfamily member 21): involved in, ISS; IEA
- BAX (BCL2 associated X, apoptosis regulator): involved in, IDA PMID:15214043; IDA PMID:16424160

Further genes annotated to more specific terms (1):
NFKBIZ

GO term: B cell apoptotic process
Any apoptotic process in a B cell, a lymphocyte of B lineage with the phenotype CD19-positive and capable of B cell mediated immunity.
Identifier: GO:0001783
Synonyms: apoptosis of B cells; apoptosis of B lymphocytes; apoptosis of B-cells; apoptosis of B-lymphocytes; B cell programmed cell death by apoptosis; B lymphocyte apoptosis
Parent terms: is a lymphocyte apoptotic process
Child terms with annotated genes: B cell receptor apoptotic signaling pathway (2)
